# very-low-density lipoprotein particle receptor activity

Organism: Homo sapiens
Source: miEAA, miRPathDB GO Molecular function mature

microRNAs (2):
hsa-miR-130b-3p hsa-miR-30b-5p
